Organism: Homo sapiens
Source: Enrichr library DisGeNET
Set type: genes associated with a disease
Resource: https://www.disgenet.org

Genes (10):
B2M, BMP6, CA6, GJB2, LBR, LMNA, NLRP1, RNF125, SCN9A, ZMPSTE24

Set: Xerophthalmia
